Organism: Mus musculus
Source: UniBind robust binding sites (part 2 of 4)
Method: ChIP-seq peaks with a well-placed motif match, within 1000 bases of a transcription start site; from most of the collection's experiments

Genes with a site, most supported first, continued:
Nr2f1os, Arrdc3, ENSMUSG00000089827, Lysmd3, Polr3g, Mblac2, Mef2c, Tmem161b, A230107N01Rik, Ccnh, Rasa1, Cox7c, ENSMUSG00000089940, Rps23, Atg10, Acot12, 4833422C13Rik, Rasgrf2, Zfyve16, Thbs4, Mtx3, Cmya5, Homer1, Jmy, Dmgdh,
Bhmt2, Gm47216, Lhfpl2, Scamp1, Ap3b1, Gm9776, Gm32351, Tbca, Zbed3, Sv2c, ENSMUSG00000100475, Poc5, Polk, Cert1, Gm48133, Gcnt4, Gfm2, Nsa2, Enc1, Ankra2, Utp15, Foxd1, ENSMUSG00000093116, Gm47550, Tnpo1,
Rad17, ENSMUSG00000052293, ENSMUSG00000078941, Kdg4, Slc30a5, Pik3r1, Mast4, Srek1, Erbin, Nln, Sgtb, Ppwd1, Cenpk, Rnf180, ENSMUSG00000042590, Zswim6, Smim15, Ercc8, Ndufaf2, Elovl7, ENSMUSG00000114307, Gm38397, Gpbp1, Gm15286, Mier3,
Gm15287, Map3k1, Ankrd55, Gm48876, Plpp1, Mtrex, Dhx29, Ccno, Mcidas, Cspg4b, Snx18, Arl15, Fst, Gm47040, Mocs2, Pelo, Gm10734, Itga1, Gm49395, Parp8, Hcn1, Gm26349, Paip1, Tmem267, 3110070M22Rik,
Hmgcs1, Gm48342, Tcstv6a, ENSMUSG00000072723, Gm26661, Flnb, Dnase1l3, Rpp14, Pxk, Kctd6, Acox2, Fam107a, Cfap20dc, 4930455B14Rik, Gm48601, Cep15, Gm49355, ENSMUSG00000084541, Cadps, Slc4a7, Lrrc3b, B230110C06Rik, Oxsm, Gm47794, Thrb,
Rpl15, Nkiras1, Rtraf, Kcnk5, Kcnk16, Ecd, Fam149b, Mrps16, Cfap70, Anxa7, Ppp3cb, 1810062O18Rik, Pofut4, Chchd1, ENSMUSG00000097577, Zswim8, Vcl, Ap3m1, Adk, Kat6b, Samd8, Zfp503, Kcnma1, 4930519K11Rik, Rps24,
Zmiz1, Gm47920, Mir3075, Slmap, Arf4, ENSMUSG00000090861, Appl1, Il17rd, Arhgef3, Tasor, Ccdc66, Cacna2d3, Actr8, Il17rb, Chdh, Gm18681, Dcp1a, Tkt, Rft1, Sfmbt1, Mustn1, Nek4, Glt8d1, Spcs1, ENSMUSG00000077797,
Gm24916, Uqcc5, Nt5dc2, Nisch, ENSMUSG00000115311, Capn7, Sh3bp5, ENSMUSG00000057606, Hacl1, Btd, Gm49387, Ankrd28, ENSMUSG00000088487, Gm49084, Ncoa4, Timm23, Parg, Gm48914, Ercc6, 3425401B19Rik, Gm28651, Arhgap22, Mapk8, Npy4r, Gprin2,
Syt15, Glud1, Shld2, Sncg, Mmrn2, Bmpr1a, Gm49024, Wapl, ENSMUSG00000115007, Ccser2, Cdhr1, Ghitm, Tspan14, Prxl2a, Ero1a, Styx, Gnpnat1, Fermt2, Gm49124, Cnih1, Gm48933, Gmfb, Samd4, ENSMUSG00000115100, Mapk1ip1l,
ENSMUSG00000114977, Lgals3, Gm8353, Fbxo34, Gm49004, Ktn1, Ap5m1, Exoc5, Parp2, Rpph1, Tep1, Gm26782, Pip4p1, Gm49342, Pnp, Rnase4, Ang, Ndrg2, Arhgef40, Zfp219, Tmem253, Gm49086, Gm49258, Supt16, ENSMUSG00000097533,
Tox4, Rab2b, Mettl3, Gm26328, Gm43434, Dad1, Abhd4, Slc7a7, Mmp14, Haus4, 4931414P19Rik, Psmb11, Mir6948, ENSMUSG00000040840, Acin1, 1700123O20Rik, Homez, Pabpn1, Slc22a17, Ngdn, ENSMUSG00000093452, Thtpa, Jph4, Gm23596, Dhrs4,
Carmil3, Cpne6, Nrl, Dcaf11, ENSMUSG00000053588, Fitm1, Gm15932, Emc9, Ipo4, Tm9sf1, Gm49747, Gm49299, Tinf2, Gm49067, Rabggta, Dhrs1, Nop9, Nynrin, Cbln3, Khnyn, Sdr39u1, Atp12a, Rnf17, Pspc1, Zmym5,
2410022M11Rik, Gja3, Gjb2, Gjb6, Cryl1, ENSMUSG00000086486, Xpo4, Lats2, Gm49361, Sap18, Mir3077, Zdhhc20, Micu2, ENSMUSG00000097303, Fgf9, Cdadc1, Shisa2, Nup58, Mtmr6, Amer2, ENSMUSG00000101797, Spata13, Tnfrsf19, ENSMUSG00000115627, Sacs,
Arl11, Kpna3, Dleu2, ENSMUSG00000097997, ENSMUSG00000098626, Gm37820, Rnaseh2b, Ints6, Wdfy2, Mir8098, Gm17941, Ctsb, Fdft1, ENSMUSG00000090374, Tdh, Pinx1, Msra, Mir124a-1hg, Kif13b, Esco2, Ccdc25, Clu, Ptk2b, Dpysl2, Gm5464,
Bnip3l, Kctd9, Cdca2, Nkx2-6, ENSMUSG00000092499, Mir6950, Chmp7, Rhobtb2, Bin3, Ccar2, Pdlim2, Sorbs3, Ppp3cc, Slc39a14, Sftpc, Lgi3, Dmtn, Gfra2, Fndc3a, Rcbtb2, Rb1, Esd, Lrch1, Gm4278, Rubcnl,
Zc3h13, Gtf2f2, Tsc22d1, Ccdc122, Lacc1, Tnfsf11, Dgkh, Vwa8, Rgcc, Kbtbd7, Kbtbd6, Pcdh8, Bora, Mzt1, Klf5, Klf12, Tbc1d4, Commd6, Mir5130, Kctd12, Cln5, Fbxl3, Ednrb, Pou4f1, Obi1,
Rbm26, Spry2, Trim52, Tgds, Gpr180, Gm49033, Mir6391, Dzip1, Dnajc3, Uggt2, Gm16835, Hs6st3, Rap2a, Farp1, Stk24, Dock9, Gm5089, Zic2, 2610035F20Rik, Ggact, 4930594M22Rik, Gm54621, Fbxo4, Rpl37, Ptger4,
Dab2, Rictor, Osmr, Lifr, Egflam, Gm16029, Gdnf, Wdr70, Nup155, Cplane1, Nadk2, Lmbrd2, Skp2, Prlr, Dnajc21, Brix1, Rad1, Amacr, Rxfp3, Tars1, Npr3, ENSMUSG00000088803, Zfr, Gm49240, ENSMUSG00000115356,
Golph3, 1810049J17Rik, Drosha, 6030458C11Rik, Cdh6, Myo10, Retreg1, Zfp622, ENSMUSG00000115543, Mir7117, Otulinl, Dap, Marchf6, Sema5a, Snhg18, Gm32618, Sdc2, Tspyl5, Gm49091, Mtdh, Laptm4b, Nipal2, Vps13b, Rgs22, Fbxo43,
Gm34150, Pabpc1, Zfp706, Gm26766, Ncald, Ubr5, Gm49312, ENSMUSG00000096567, ENSMUSG00000115525, Klf10, Azin1, Gm49077, Atp6v1c1, Slc25a32, Dcaf13, Lrp12, Zfpm2, Oxr1, ENSMUSG00000097232, Rspo2, Eif3e, Eny2, Nudcd1, Sybu, Eif3h,
Utp23, Med30, Ext1, Has2os, Zhx2, Derl1, 9130401M01Rik, Atad2, Fbxo32, Gm15943, Fam91a1, ENSMUSG00000115062, Sqle, Washc5, Nsmce2, Gm36677, Trib1, Myc, Pvt1, ENSMUSG00000098998, Cyrib, ENSMUSG00000093695, Asap1, Adcy8, Efr3a,
Phf20l1, Ccn4, Ndrg1, ENSMUSG00000091412, ENSMUSG00000116289, ENSMUSG00000093387, Khdrbs3, Kcnk9, Trappc9, Chrac1, Gm7908, Dennd3, Gm22106, Ptp4a3, Gm6569, Mroh5, Them6, Lypd2, Ly6e, Zfp41, ENSMUSG00000099034, Top1mt, Rhpn1, Mafa, Zc3h3,
Mroh6, Naprt, Gfus, Zfp707, Ccdc166, ENSMUSG00000089396, Mir6952, Nrbp2, BC024139, Plec, Parp10, Oplah, Exosc4, Gpaa1, Wdr97, Hsf1, Bop1, Dgat1, Scrt1, Fbxl6, Slc52a2, Adck5, Cpsf1, Slc39a4, Zftraf1,
Kifc2, Ppp1r16a, Gpt, Lrrc14, Recql4, Zfp251, Zfp7, Gm49527, Commd5, Rpl8, Zfp647, ENSMUSG00000115920, 1110038F14Rik, Gm49540, Mb, Rbfox2, ENSMUSG00000116413, Gm22107, Foxred2, Eif3d, Pvalb, Ncf4, Tst, Mpst, Il2rb,
C1qtnf6, Rac2, Mfng, Card10, Gm7318, Lgals2, Mir6955, ENSMUSG00000084864, Pdxp, Lgals1, Nol12, Triobp, Mir6956, H1f0, Gm49544, Gcat, Galr3, Eif3l, Polr2f, 1700088E04Rik, Sox10, Gm10863, Pick1, Gm49486, Pla2g6,
Maff, Tmem184b, Csnk1e, Kcnj4, Gm49552, Kdelr3, Ddx17, Cby1, Fam227a, Gm49520, Josd1, Gtpbp1, Sun2, Gm16576, Nptxr, Apobec3, Pdgfb, Rpl3, ENSMUSG00000105167, Tab1, Mgat3, Mief1, Atf4, Cacna1i, Gm23220,
A430088P11Rik, Tnrc6b, Gm49512, ENSMUSG00000058357, Sgsm3, Slc25a17, Xpnpep3, St13, Rbx1, Gm49406, L3mbtl2, Rangap1, Zc3h7b, Tef, Gm17597, Tob2, Gm49476, Pmm1, Ccdc134, Srebf2, Mir33, Shisa8, Tnfrsf13c, Cenpm, Wbp2nl,
Ndufa6, Tcf20, Mir3080, Serhl, Poldip3, Rnu12, Cyb5r3, Gm49463, A4galt, Arfgap3, ENSMUSG00000075511, Pacsin2, Ttll1, Bik, Scube1, Mpped1, Sult4a1, ENSMUSG00000115925, Parvb, Phf21b, Gm19277, Fbln1, Atxn10, Gm49539, Ppara,
Cdpf1, Ttc38, ENSMUSG00000088357, Cerk, ENSMUSG00000086424, Tbc1d22a, ENSMUSG00000115918, Tafa5, Brd1, Zbed4, ENSMUSG00000093831, Ttll8, Panx2, 1810021B22Rik, Trabd, Selenoo, Tubgcp6, Mapk11, Mir7118, Plxnb2, Dennd6b, Sco2, Klhdc7b, Syce3, Cpt1b,
Chkb, ENSMUSG00000079242, Gm44502, Mapk8ip2, Shank3, ENSMUSG00000118456, Rabl2, Lrrk2, ENSMUSG00000109770, Yaf2, Zcrb1, Pphln1, Prickle1, ENSMUSG00000115699, Arid2, Slc38a2, Gm38144, Pced1b, Amigo2, Pfkm, Asb8, Ccdc184, H1f7, Zfp641, 1700031M16Rik,
Kansl2, Ccnt1, ENSMUSG00000091050, Gm29331, Adcy6, Cacnb3, Ddx23, Rnd1, Fkbp11, Wnt1, Ddn, ENSMUSG00000097414, Prkag1, Kmt2d, Gm49442, Tuba1b, ENSMUSG00000116223, Tuba1a, Gm49450, 4930578M01Rik, Prph, Troap, Gm34284, C1ql4, Spats2,
Fmnl3, Tmbim6, Nckap5los, Nckap5l, Bcdin3d, Faim2, Aqp5, Aqp6, Racgap1, Smarcd1, Gpd1, Cox14, Lima1, Gm49494, ENSMUSG00000037438, Gm20564, Larp4, ENSMUSG00000100084, Dip2b, Gm49474, ENSMUSG00000116311, Tmprss12, Letmd1, ENSMUSG00000097827, Csrnp2,
Tfcp2, Pou6f1, Gm49492, 1110013H19Rik, Dazap2, Smagp, Bin2, Cela1, Slc4a8, Tmdd1, Ankrd33, AU021063, Nr4a1, Gm49499, Gm35853, Mir1941, Krt87, Krt81, Gm49501, ENSMUSG00000115983, ENSMUSG00000105682, Krt72, Krt79, Krt8, Krt18,
Eif4b, Igfbp6, Rarg, Slc61a1, Pfdn5, Myg1, Sp1, Tarbp2, ENSMUSG00000052414, Atf7, Atp5mc2, Mir688, Calcoco1, Mir196a-2, Hoxc9, Hoxc8, Hoxc4, Cbx5, Hnrnpa1, Nfe2, Gm49482, Zfp385a, Mir6963, Itga5, Pde1b,
Gm49491, Zfp263, Zfp174, Zfp597, Naa60, Gm20695, ENSMUSG00000005983, Ift38, ENSMUSG00000103481, ENSMUSG00000085048, Nlrc3, Adcy9, Pam16, Coro7, Dnaja3, Cdip1, Mgrn1, Nudt16l1, Gm16861, Anks3, Dnaaf8, Smim22, Gm42477, Rogdi, Ppl,
Sec14l5, Nagpa, Mir6364, Eef2kmt, Gm41414, ENSMUSG00000008658, Gm24579, Mettl22, Abat, Hapstr1, Emp2, Nubp1, Ciita, Dexi, Clec16a, Tnp2, Prm2, Prm3, ENSMUSG00000093897, ENSMUSG00000115911, ENSMUSG00000116274, Snn, Txndc11, ENSMUSG00000076258, Gm6305,
Rsl1d1, 2610020C07Rik, Snx29, ENSMUSG00000115936, Gm9961, Shisa9, Mir193b, Parn, Rrn3, Gm15950, Mpv17l, ENSMUSG00000083536, Marf1, Mir484, Nde1, Snai2, Ube2v2, Prkdc, Mcm4, Mzt2, Cebpd, Pkp2, Yars2, Dnm1l, Fgd4,
Top3b, Ppm1f, Gm49595, Mapk1, Ypel1, Ppil2, 2610318N02Rik, Mir130b, Mir301b, Ccdc116, Ydjc, Hic2, Gm49573, Crkl, Lztr1, Thap7, Gm49785, Slc7a4, Ccdc74a, Septin5, Klhl6, Abcc5, Ap2m1, Abcf3, Gm15760,
Vwa5b2, Gm49748, Mir1224, Alg3, Eef1akmt4, Eef1ece2, Camk2n2, Ece2, Eif4g1, Fam131a, Polr2h, Clcn2, Vps8, 2510009E07Rik, Map3k13, 1300002E11Rik, Igf2bp2, Tra2b, Etv5, ENSMUSG00000116847, Gm15651, Dgkg, Dnajb11, Tbccd1, Fetub,
ENSMUSG00000116996, Eif4a2, Rfc4, ENSMUSG00000116733, Masp1, Lpp, P3h2, Gmnc, Ccdc50, Mb21d2, Plaat1, 4632428C04Rik, Hes1, Atp13a3, Fam43a, ENSMUSG00000116570, Xxylt1, ENSMUSG00000116946, Gm49736, Gm46560, ENSMUSG00000116793, Dlg1, Pigz, Gm49731, ENSMUSG00000083853,
Senp5, Pigx, Cep19, Gm25848, Dynlt2b, Pcyt1a, ENSMUSG00000116714, ENSMUSG00000116957, Tfrc, Tnk2, Tnk2os, Rubcn, Fyttd1, Iqcg, Rpl35a, Lmln, Snx4, Zfp148, 1700007L15Rik, Itgb5, Umps, Gm15829, Kalrn, Ccdc14, Hacd2,
ENSMUSG00000116840, Adcy5, Sec22a, Hspbap1, 4930565N06Rik, Stxbp5l, ENSMUSG00000084602, Gm25140, Cd80, Timmdc1, Arhgap31, B4galt4, Upk1b, 4932412D23Rik, Ccdc191, Qtrt2, Zdhhc23, Gramd1c, Naa50, Atp6v1a, Cfap44, Boc, Mir3081, Gtpbp8, Ccdc80,
Atg3, Slc35a5, BC016579, Abhd10, Plcxd2, Morc1, Cd47, ENSMUSG00000022639, Alcam, Mir5118, Nfkbiz, Cep97, Zbtb11, ENSMUSG00000102101, Pcnp, Senp7, Tomm70a, Tbc1d23, Filip1l, Cmss1, Cldnd1, Arl13b, Epha3, 4930453N24Rik, Cggbp1,
Chmp2b, Vgll3, Nrip1, E330011O21Rik, Cxadr, Btg3, Ncam2, Mrpl39, Gabpa, Atp5pf, App, Adamts5, ENSMUSG00000116799, Rwdd2b, Cct8, B130034C11Rik, Map3k7cl, Tiam1, ENSMUSG00000116553, Sod1, Scaf4, Hunk, Gm49714, Mrap, Urb1,
Eva1c, ENSMUSG00000116543, Gm49727, Cfap298, ENSMUSG00000116607, Paxbp1, 4931406G06Rik, Epcip, Gm49611, Olig2, Olig1, Gm15966, A930006K02Rik, Gm49626, Gm49625, Ifngr2, Son, Gart, Donson, Gm10785, Cryzl1, Atp5po, ENSMUSG00000087190, ENSMUSG00000116747, ENSMUSG00000116608,
Smim11, Smim34, Kcne1, Rcan1, Clic6, 1810053B23Rik, Mir802, Setd4, Cbr1b, Cbr3, Morc3, ENSMUSG00000116927, Chaf1b, Cldn14, ENSMUSG00000116947, Sim2, Hlcs, Ripply3, Pigp, Ttc3, Vps26c, C2cd2, Zbtb21, B230307C23Rik, ENSMUSG00000097874,
Scaf8, Gm21926, ENSMUSG00000116838, Tiam2, Gm7043, Gm41517, Arid1b, Zdhhc14, 3300005D01Rik, Snx9, Synj2, Serac1, Gtf2h5, Tulp4, Dynlt1a, Dynlt1b, Dynlt1f, Ezr, Rsph3b, Gm49719, Rnaset2b, Gm49721, Rsph3a, Gm1604a, Rnaset2a,
Gm49673, Prr18, Pde10a, 1700010I14Rik, Qki, A230009B12Rik, Gm16168, Prkn, Pacrg, Map3k4, 4732491K20Rik, Slc22a3, Airn, Pnldc1, Acat2, Sod2, Unc93a, ENSMUSG00000085705, Afdn, Smoc2, Wdr27, 1600012H06Rik, Phf10, ENSMUSG00000116851, Dll1,
Psmb1, Pdcd2, Gm7177, Prdm9, Chd1, Rgmb, Lnpep, Zfp160, Zfp677, Zfp54, Zfp53, Zfp983, ENSMUSG00000117070, Zfp229, ENSMUSG00000098164, Zfp40, 6330415G19Rik, Zfp213, Zfp13, Tnfrsf12a, Cldn6, Cldn9, Grep1, Paqr4, 9530082P21Rik,
Kremen2, Flywch1, Gm16275, Mir5125, Elob, Prss21, Prss27, Kctd5, Pdpk1, Atp6v0c, Tbc1d24, Mir6965, Ccnf, Abca3, E4f1, Mlst8, ENSMUSG00000080342, Tsc2, Nthl1, Nherf2, Noxo1, Gfer, Tbl3, Rps2, Snora64,
Snora78, ENSMUSG00000090101, Rpl3l, Hs3st6, Meiob, Hagh, Fahd1, Mrps34, Eme2, Mapk8ip3, Ift140, Cramp1, Tmem204, Clcn7, Uqcc4, Unkl, Tsr3, Gnptg, Mir3547, Ube2i, Prss28, Cacna1h, ENSMUSG00000117577, Sox8, Cerox1,
Lmf1, Gng13, ENSMUSG00000117741, Ciao3, Ccdc78, Metrn, Fbxl16, Wdr24, Jmjd8, Gm20683, Wdr90, Wfikkn1, Capn15, 1700022N22Rik, Rab11fip3, Nme4, Pgap6, Mrpl28, Arhgdig, Rgs11, Luc7l, Dusp1, Ergic1, Gm17218, Atp6v0e,
Crebrf, Bnip1, Nkx2-5, Kifc5b, Zbtb9, Gm50253, Ggnbp1, Gm50295, Itpr3, Mir7677, Itpr3os, Uqcc2, Gm50316, Gm26724, Lemd2, Tcp11, Gm50238, ENSMUSG00000066170, ENSMUSG00000097714, 1700030A11Rik, ENSMUSG00000087693, Kctd20, ENSMUSG00000117080, Srsf3, Gm16196,
Cdkn1a, ENSMUSG00000117050, Cpne5, Ppil1, Gm50068, BC004004, Mtch1, Tbc1d22b, Tmem217, Tmem217b, Gm28052, Rnf8, ENSMUSG00000098374, ENSMUSG00000117376, Ccdc167, ENSMUSG00000117434, Mdga1, ENSMUSG00000086534, Gm50017, Btbd9, Gm50240, ENSMUSG00000117760, Gm50248, ENSMUSG00000118119, Umodl1,
ENSMUSG00000117786, Rsph1, Slc37a1, ENSMUSG00000118295, Wdr4, Gm50103, ENSMUSG00000013562, Cbs, U2af1, Gm49999, Gm50000, Hsf2bp, Rrp1b, Pdxk-ps, ENSMUSG00000097305, Ephx3, Akap8, Akap8l, Wiz, Cyp4f17, ENSMUSG00000091515, Zfp414, Hnrnpm, ENSMUSG00000089189, Gnl1,
Prr3, H2-T22, Gm6034, ENSMUSG00000092289, ENSMUSG00000092374, ENSMUSG00000106106, Ptchd4, Adgrf2, Cd2ap, Tnfrsf21, Tdrd6, Slc25a27, Cyp39a1, Rcan2, Enpp4, Clic5, Gm49872, Cdc5l, B230354K17Rik, Gm9104, Spats1, Nfkbie, Slc29a1, Mymx, Gm16172,
Mrpl14, Tmem63b, F630040K05Rik, Gm49805, Mrps18a, Mad2l1bp, Polh, Xpo5, Lrrc73, Tjap1, Abcc10, ENSMUSG00000117269, Cul9, Rrp36, Mea1, Klhdc3, Gnmt, Cnpy3, Pex39, Rpl7l1, Trerf1, Mrps10, AI661453, Cimip3, Taf8,
Ccnd3, Gm20517, Bysl, Med20, Usp49, Pgc, Tfeb, Trem2, Nfya, Oard1, Mocs1, Gm20540, Daam2, Dazl, Plcl2, Kat2b, Zfp119b, Shd, Stap2, Mpnd, Ubxn6, Plin5, Sema6b, Tnfaip8l1, Mydgf,
Dpp9, Fem1a, Ticam1, Plin3, Uhrf1, Kdm4b, Ptprs, Safb2, Safb, Catsperd, Fut4-ps1, Nrtn, Dus3l, Mllt1, Acer1, Clpp, Gtf2f1, ENSMUSG00000109739, Crb3, Slc25a23, Tubb4a, Tnfsf9, Gm11110, Trip10, Efna5,
Pja2, Man2a1, Vapa, Ralbp1, ENSMUSG00000117335, ENSMUSG00000117229, Ndufv2, ENSMUSG00000117296, Mtcl1, Gm49937, Rab12, Ptprm, Gm36201, ENSMUSG00000073374, ENSMUSG00000097282, Tgif1, Myl12b, Myom1, Smchd1, Spdya, Wdr43, ENSMUSG00000117637, Gm15641, Clip4, Alk,
Ypel5, Lclat1, Xdh, Srd5a2, Dpy30, Spast, ENSMUSG00000117187, Yipf4, Birc6, Ltbp1, Rasgrp3, Fam98a, Gm49863, Eif2ak2, Cebpzos, Cebpz, Ndufaf7, Cyp1b1, Gm37555, Gm49985, Atl2, Gm6552, Srsf7, Ttc39d, Map4k3,
ENSMUSG00000054957, Thumpd2, Slc8a1, Pkdcc, Gm24240, ENSMUSG00000117442, ENSMUSG00000117611, Gm19696, Zfp36l2, Thada, Plekhh2, Ppm1b, 1110020A21Rik, Srbd1, Tmem247, Gm50011, ENSMUSG00000117628, Pigf, Cript, Socs5, Ttc7, 4833418N02Rik, Gm30794, ENSMUSG00000117486, ENSMUSG00000117361,
Epcam, Msh2, Kcnk12, Msh6, Foxn2, Ppp1r21, Crem, Gm6225, Cul2, Bambi, Map3k8, 4833419F23Rik, Gm50096, Jcad, Svil, Zfp438, Zeb1, ENSMUSG00000063087, ENSMUSG00000103138, Arhgap12, Epc1, Mir1893, Gm28529, Rab18, Mkx,
ENSMUSG00000117356, Mpp7, Wac, ENSMUSG00000117505, Colec12, Thoc1, Usp14, Esco1, Abhd3, 4930563E18Rik, Mib1, Rbbp8, Gm50069, Cables1, Mir1901, ENSMUSG00000097440, Gm49968, Riok3, Rmc1, Npc1, Ankrd29, Ttc39c, Gm50063, Cabyr, Osbpl1a,
Gm49970, Zfp521, Ss18, Taf4b, Kctd1, Dsc2, Dsg2, Trappc8, Rnf125, Rnf138, Garem1, Mapre2, ENSMUSG00000086287, Zfp397, Ino80c, Galnt1, Gm7701, Rprd1a, Slc39a6, Elp2, Mocos, Tpgs2, AW554918, Ammecr1l, Polr2d,
Gm26533, Sft2d3, Gpr17, Iws1, ENSMUSG00000097363, Camk4, ENSMUSG00000097710, Stard4, Nrep, Gm10549, Apc, Gm10548, Reep5, Pkd2l2, Fam13b, Wnt8a, Brd8, Kif20a, Gfra3, Reep2, Egr1, Gm26109, Gm22200, Hspa9, Ctnna1,
Sil1, Gm50149, Prob1, Ube2d2a, Gm41693, ENSMUSG00000080529, Psd2, Nrg2, Pura, Pfdn1, Ankhd1, Tmco6, Ndufa2, Ik, Hars1, Hars2, Zmat2, Pcdhgc4, Gm38182, Gm29994, Diaph1, Hdac3, Rell2, Mir6980, ENSMUSG00000118056,
Pcdh12, Rnf14, Gm23205, Gnpda1, Ndfip1, Fgf1, Arhgap26, Gm15334, ENSMUSG00000085289, Nr3c1, Yipf5, Prelid2, Sh3rf2, Rbm27, Gm4013, Gpr151, Ppp2r2b, Dpysl3, Dcp2, Mcc, Kcnn2, ENSMUSG00000118074, Trim36, ENSMUSG00000103616, Fem1c,
Cdo1, Dtwd2, Gm16283, Tnfaip8, Hsd17b4, Gm27026, Snx2, Snx24, Prdm6, Gm19466, Csnk1g3, Gm50361, Zfp608, Gm4221, Phax, Aldh7a1, ENSMUSG00000118153, Lmnb1, Slc12a2, Isoc1, Chsy3, Rbm22, Synpo, Ndst1, Rps14,
Camk2a, Cdx1, Hmgxb3, Slc26a2, ENSMUSG00000093026, Mir378a, Arhgef37, Csnk1a1, Mir145a, Il17b, ENSMUSG00000102778, Grpel2, 1500015A07Rik, Fbxo38, Spink10, Napg, Piezo2, Txnl1, Rps15-ps3, Nars1, Nedd4l, Zfp532, ENSMUSG00000117992, Rax, Impa2,
B430212C06Rik, Afg3l2, Spire1, Psmg2, Cep76, Ptpn2, Seh1l, Gm26910, Cep192, 4930549G23Rik, ENSMUSG00000117891, Mc5r, Tcf4, Rab27b, 4930503L19Rik, Stard6, Mex3c, Me2, Mapk4, Gm9925, Ska1, Cxxc1, Mbd1, Acaa2, ENSMUSG00000088689,
Gm23119, BC031181, Gm50313, Dym, 2010010A06Rik, Smad7, Zbtb7c, 2900057B20Rik, Smad2, Hdhd2, Pias2, Gm26014, A330094K24Rik, Haus1, F830208F22Rik, Epg5, Slc14a1, Pard6g, Adnp2, Naa12, Txnl4a, ENSMUSG00000097593, Kcng2, D330025C20Rik, Nfatc1,
Atp9b, ENSMUSG00000117888, 4930445N18Rik, Zfp516, Ptgr3, Zfp407, Cndp2, Dipk1c, ENSMUSG00000089760, Cyb5a, Timm21, Fbxo15, Socs6, Cpt1a, Tesmin, Gal, Lrp5, ENSMUSG00000117739, Kmt5b, Chka, ENSMUSG00000082848, Tcirg1, Ndufs8, Unc93b1, Aldh3b3,
Aldh3b2, Ndufv1, Mir6985, Ssh3, Ankrd13d, Rhod, A930001C03Rik, Syt12, Pcx, Lrfn4, Rce1, Top6bl, Rbm4b, Rbm4, Rbm14, Gm21992, Actn3, Zdhhc24, Peli3, B4gat1, Gm50388, Brms1, Rin1, Cd248, LOC132660285,
Cnih2, Pacs1, ENSMUSG00000118263, Cst6, Gm52999, Eif1ad, Banf1, Tsga10ip, 4930481A15Rik, Ccdc85b, Fibp, Ctsw, Mus81, ENSMUSG00000117966, Snx32, Ovol1, ENSMUSG00000117861, Ap5b1, Rnaseh2c, Kat5, Rela, Sipa1, Map3k11, Pcnx3, Ehbp1l1,
Gm16538, Fam89b, Malat1, Gm37376, ENSMUSG00000098865, Neat1, Tigd3, Dpf2, Gm42067, Pola2, Capn1, Syvn1, Mir6988, Mrpl49, Fau, Znhit2, Tm7sf2, Cdca5, Zfpl1, Sac3d1, Ppp2r5b, Mir192, Mir194-2, Cdc42bpg, Map4k2,
Sf1, ENSMUSG00000079467, Rasgrp2, Nrxn2, Gm14965, ENSMUSG00000052188, Slc22a12, Prdx5, Trmt112, Esrra, Kcnk4, Plcb3, Fkbp2, Dnajc4, Stip1, Otub1, Cox8a, Naa40, Mark2, Spindoc, ENSMUSG00000099923, Atl3, Plaat5, Slc3a2, Nxf1,
Tmem179b, Taf6l, Gm50131, Zbtb3, Hnrnpul2, Ttc9c, Bscl2, Ubxn1, Uqcc3, Ints5, Eml3, Rom1, Mta2, Eef1g, Incenp, ENSMUSG00000118100, Gm50324, Gm36913, Gm50345, Fads3, ENSMUSG00000117700, Fads1, ENSMUSG00000064032, Dagla, Sdhaf2,
Cpsf7, Tmem138, Cyb561a3, Tkfc, Ddb1, Cd6, Slc15a3, Tmem109, Ccdc86, Gm336, Mrpl16, Patl1, Dtx4, ENSMUSG00000086213, Zfp91, Lpxn, Gm44505, Tle4, Psat1, Cep78, C130060C02Rik, Gnaq, Vps13a, ENSMUSG00000046388, ENSMUSG00000118126,
Prune2, Gcnt1, Rfk, Pcsk5, Ostf1, Nmrk1, Zfand5, Klf9, Mir1192, Smc5, Ptar1, Apba1, Gm50308, Tjp2, Pabir1, Pip5k1b, ENSMUSG00000117979, Gm17800, Zng1, Kank1, Dmrt1, Smarca2, Gm35438, Rfx3, D930032P07Rik,
Cdc37l1, Ak3, Jak2, Insl6, Plgrkt, Ric1, A930007I19Rik, Mlana, Brd10, Gm50373, Gldc, Mbl2, Dkk1, Cstf2t, Sgms1, Papss2, Atad1, Pten, Stambpl1, Ch25h, Gm26902, Pank1, Kif20b, Pcgf5, Gm47735,
ENSMUSG00000114235, Hectd2, Tnks2, Fgfbp3, Marchf5, Cpeb3, Gm8663, Hhex, Gm38345, Cep55, ENSMUSG00000069554, Ffar4, Fra10ac1, Gm50150, Slc35g1, Noc3l, Tbc1d12, Hells, Aldh18a1, Gm27042, Tctn3, Entpd1, Ccnj, Zfp518a, Mir8092,
Opalin, Tll2, Pik3ap1, Lcor, Slit1, ENSMUSG00000088220, Arhgap19, Frat1, Pgam1, Mms19, Ubtd1, Hoga1, Morn4, Pi4k2a, Avpi1, Zfyve27, Golga7b, Crtac1, R3hcc1l, Cnnm1, Gm47936, Gm34636, Slc25a28, BC037704, Entpd7,
Cutc, Cox15, Dnmbp, Erlin1, Cwf19l1, Pkd2l1, Scd3, Scd2, Mir5114, Scd4, Gm50337, 1700039E22Rik, Mrpl43, Twnk, Lzts2, Kazald1, Tlx1, Lbx1, Gm29594, Poll, Dpcd, Fbxw4, Fgf8, Npm3, Gm15491,
Oga, Kcnip2, Hps6, Ldb1, Nolc1, Elovl3, Pitx3, Gbf1, Nfkb2, 4833438C02Rik, Psd, Cuedc2, Slc68a1, Gm24610, Arl3, Sfxn2, Cnnm2, Gm50431, Nt5c2, Ina, Pcgf6, Taf5, Pdcd11, Atp5mk, Calhm2,
Calhm1, Calhm3, Neurl1a, Gm50339, Sh3pxd2a, Gm19557, Stn1, Slk, Sfr1, Mir8090, Gsto1, Gsto2, Cfap58, Sorcs3, Mir6407, Xpnpep1, Gm30381, Add3, Mxi1, Smndc1, ENSMUSG00000117768, ENSMUSG00000097636, Dusp5, Gm50394, Smc3,
Rbm20, Gm16299, Pdcd4, Shoc2, Bbip1, Gpam, ENSMUSG00000118099, Mir6715, Zdhhc6, Vti1a, ENSMUSG00000099746, Gm31912, Gm22271, Nrap, Gm50100, Ccdc186, Tdrd1, Afap1l2, Ablim1, Trub1, Atrnl1, Hspa12a, Shtn1, Pdzd8, ENSMUSG00000043623,
Fam204a, Cacul1, ENSMUSG00000092655, Eif3a, Grk5, Nmt2, Acbd7, Meig1, Suv39h2, Fam107b, Prpf18, Phyh, Mcm10, Optn, Nudt5, Cdc123, Sec61a2, ENSMUSG00000085818, Echdc3, Gm13391, Celf2, Gata3, Gm13256, Taf3, ENSMUSG00000103570,
Gm23608, Prkcq, Pfkfb3, Gm37975, Il15ra, Ankrd16, Fbh1, Itga8, E030013I19Rik, C1ql3, Gm37811, Cacnb2, ENSMUSG00000075525, Arl5b, Nsun6, Skida1, ENSMUSG00000086340, Mir7655, Dnajc1, Commd3, Spag6, 4930426L09Rik, Pip4k2a, Msrb2, Gm13344,
ENSMUSG00000098575, Arhgap21, Gm13375, Gm13377, Gm13327, Apbb1ip, Pdss1, ENSMUSG00000069136, Yme1l1, Mastl, Psd4, Ehmt1, Arrdc1, Zmynd19, Pnpla7, Mrpl41, Nsmf, ENSMUSG00000092845, Gm13387, Nelfb, Tubb4b, Rnf208, Ndor1, Tmem203, Tprn,
Tmem210, Lrrc26, Grin1os, Grin1, Man1b1, ENSMUSG00000088171, Uap1l1, Sapcd2, Entpd2, Npdc1, Fut7, Clic3, Paxx, Ptgds, C8g, Fbxw5, Traf2, Phpt1, Ajm1, Bmyc, Sohlh1, Camsap1, Nacc2, ENSMUSG00000087595, Tmem250,
Lhx3, Gm27196, Qsox2, Gpsm1, Dnlz, ENSMUSG00000086779, Snapc4, Sec16a, 0610009E02Rik, Notch1, Egfl7, Mir126a, Mir126b, Dipk1b, Snora17, Med22, Rpl7a, Gm23969, Gm22879, Gm24134, Surf4, Stkld1, Adamtsl2, Fam163b, Dbh,
Vav2, Brd3, Wdr5, Gm25541, Gm13421, Col5a1, ENSMUSG00000085766, Olfm1, Ppp1r26, Mrps2, Ralgds, Gfi1b, Cfap77, Setx, Med27, ENSMUSG00000089597, Rapgef1, ENSMUSG00000048316, Prrt1b, Coq4, Trub2, Cercam, ENSMUSG00000039798, Gle1, Sptan1,
Dync2i2, Set, Pkn3, Zer1, Spout1, Kyat1, Lrrc8a, ENSMUSG00000100747, Sh3glb2, Miga2, Dolpp1, Cstad, ENSMUSG00000075416, Prrx2, Tor1b, Usp20, Fnbp1, Gm22516, Ncs1, Hmcn2, Ass1, Fubp3, Mir6998, Gm13424, Abl1,
Gm13427, LOC139307843, Fibcd1, Lamc3, Aif1l, Mir7674, ENSMUSG00000050592, Pomt1, ENSMUSG00000086216, Uck1, Dnm1, Ciz1, Bbln, Eeig1, Dpm2, Pip5kl1, ENSMUSG00000075405, St6galnac4, Gm23369, Ak1, Cdk9, Mir2861, Mir3960, Ttc16, Ptrh1,
Stxbp1, Niban2, Gm13523, Lrsam1, Rpl12, Slc2a8, Gm38299, Ralgps1, ENSMUSG00000085742, Lmx1b, ENSMUSG00000052951, ENSMUSG00000085463, Mapkap1, Fbxw2, Gm13419, Psmd5, Cutal, ENSMUSG00000083533, Gsn, Stom, ENSMUSG00000081421, Dab2ip, Ttll11, Mrrf, Rbm18,
Ptgs1, Pdcl, Rc3h2, Strbp, Dennd1a, Gm27197, Lhx2, Nek6, ENSMUSG00000108210, Gm44183, Psmb7, Olfml2a, Arpc5l, Golga1, Scai, Ppp6c, Zeb2, Zeb2os, Acvr2a, Epc2, Lypd6b, Lypd6, Mmadhc, Gm13483, Rbm43,
Arl5a, A430018G15Rik, Cacnb4, Stam2, Fmnl2, Arl6ip6, Prpf40a, Rprm, Nr4a2, Gpd2, ENSMUSG00000054181, Acvr1c, ENSMUSG00000091922, Pkp4, Tanc1, Marchf7, Ly75, Rbms1, Gca, Grb14, Scn2a, Cers6, Gm38377, Dhrs9, Lrp2,
Bbs5, Ppig, Klhl23, Gad1, Gad1os, Gorasp2, Gm26558, Tlk1, Gm13633, Dcaf17, Mettl8, Slc25a12, Hat1, Metap1d, ENSMUSG00000064263, Itga6, Pdk1, Rapgef4, Map3k20, 8430437L04Rik, Sp3os, Scrn3, Cirsr, Gpr155, ENSMUSG00000087176,
Chn1, Hoxd9, Gm28793, Hoxd1, Hnrnpa3, Gm24574, Ift70b, Ift70a1, Pde11a, Rbm45, Osbpl6, Fkbp7, Plekha3, Ccdc141, Sestd1, Zfp385b, Cwc22, Itprid2, Dnajc10, Nup35, Zc3h15, Fam171b, Zswim2, Ctnnd1, Btbd18

Transcription factor: Tbx5 (T-box 5)
